Microtus townsendii: curated Gene Ontology annotations
Source: UniProt-GOA
Evidence codes: ISS sequence or structural similarity

mitochondrial inner membrane (cellular component, GO:0005743)
- MT-CYB (Cytochrome b): located in, ISS
